Organism: Homo sapiens
Source: miEAA, NPInter mature

microRNAs (28):
hsa-miR-105-3p hsa-miR-1284 hsa-miR-130a-3p hsa-miR-130b-3p hsa-miR-1321 hsa-miR-152-3p hsa-miR-1909-3p hsa-miR-19a-3p hsa-miR-19b-1-5p hsa-miR-300 hsa-miR-301a-3p hsa-miR-301b-3p hsa-miR-374c-5p hsa-miR-381-3p hsa-miR-411-3p hsa-miR-421 hsa-miR-4272 hsa-miR-4276 hsa-miR-449b-3p hsa-miR-449c-3p hsa-miR-503-5p hsa-miR-548c-3p hsa-miR-570-3p hsa-miR-586 hsa-miR-607
hsa-miR-655-3p hsa-miR-664a-3p hsa-miR-944

microRNA set: PRICKLE2
